GO term: histone H3K36me2/H3K36me3 demethylase activity
Species: Homo sapiens
Database: Gene Ontology annotations
Description: Catalysis of the removal of a methyl group from a tri- or a dimethyl-lysine residue at position 36 of the histone H3 protein. This is a dioxygenase reaction that is dependent on Fe(II) and 2-oxoglutarate.
Identifier: GO:0140681
Synonyms: histone H3-tri/dimethyl-lysine-36 demethylase activity
Parent terms: is a histone H3K36 demethylase activity
Aspect: molecular function
Evidence codes: EXP inferred from experiment; IEA electronic annotation

Genes annotated directly (1):
- KDM4A (lysine demethylase 4A): enables, EXP PMID:16603238; IEA
